Phenotype: beta-catenin-TCF complex assembly
Species: Danio rerio
Database: ZFIN single-gene phenotypes, by affected structure or process
Description: The aggregation, arrangement and bonding together of a set of components to form a beta-catenin-TCF complex.
Identifier: GO:1904837
Synonyms: beta-catenin-TCF complex formation
Parent terms: is a protein-containing complex assembly
Aspect: biological process

Genes whose perturbation gives this phenotype (1):
- nanog (nanog homeobox): (increased occurrence) nanog<ihb97/ihb97> ZDB-PUB-200724-27; (increased occurrence) nanog<ihb98/ihb98> ZDB-PUB-200724-27
